Gene set: posterior orbital gyrus, left
Species: Homo sapiens
Database: Harmonizome dataset Allen Brain Atlas Adult Human Brain Tissue Gene Expression Profiles
Set type: tissue
Association: gene-tissue associations by differential expression of gene across tissues
Measurement: gene expression by microarray

High expression (394):
FN3KRP, GNMT, YARS2, ARMC10, RAD51D, EIF2S1, UBE2Z, AHR, HERC2, SEC16B, LINC02880, RTN4IP1, STK4, MIGA1, BHMT, LEKR1, PIK3R4, SLC25A26, EXOC7, ATP5MC1P5, ADCY6, FCRLB, LGMN, OR2M5, RTN1,
RAD50, ETF1, ARMC1, SAMD4B, SENP2, CD177, HK1, ATXN7L3B, SOHLH2, TTC9, NOMO1, ERRFI1, SENP3, BOD1L2, EARS2, KLHL42, TTLL12, DNAJC30, ZNF497, FEZ2, TOMM20, AGAP1, DNAJB2, NLRP2, LOC387820,
ASH2L, COPS7A, PDLIM1, SEL1L, DPAGT1, MAN2B2, MAPT, PEF1, RPS6KC1, COX18, CYP26A1, DTX4, TVP23A, RNF166, LOC284441, LINC00552, CFAP20, SYCE1, PIP4K2C, PSMD3, SPAG7, SH3GL3, CENPL, PTH2R, C5orf34,
TDO2, EI24, ARL4D, RETREG2, KRT1, LOC148413, VPS13D, FAM47E, PDE12, GABARAPL1, SYT11, MAP7D1, TMOD4, CZIB, PLEKHA1, MRPS21, PSMG1, OCA2, SCHIP1, RCVRN, RAC1, DHRS4, TM7SF3, TAPT1, PSORS1C1,
AACS, GOLGB1, BRK1, PRPH2, GSDME, C2orf76, KIAA0930, ADCK2, TRAPPC2L, AKAP8, C17orf100, OTUD3, AADAT, PCDHB17P, PAOX, VTA1, PDZRN4, EMC1, ZNF25, PSMD11, CD5, MCTP2, BMP8A, DYNC2I1, FLRT1,
CLPTM1L, TRIM51EP, GABARAPL3, LAMA2, EMC4, URB1, FGF12, BLTP2, CPLANE2, SPATA2, UTP3, LDHA, CTDNEP1, RASD1, NAPEPLD, RGL1, SUPT7L, DNAJC18, MAEL, FOXK1, PRPS1, PSAP, NIF3L1, HGD, TOMM20P4,
PRPF19, ENOPH1, KRTAP5-AS1, MPDZ, RRP1, EIF1AD, KCNMB4, JMY, WSB1, RS1, FUZ, PUS1, EBNA1BP2, RTN4, RAI1, TGOLN2, STOX2, CLSTN1, ACTG1, AHCY, SLC4A1AP, TPK1, ZMYND19, BAIAP2L2, RXFP1,
ADCK1, MPP2, KCNE3, SMIM24, CD163, CLTC, CMTM1, OXR1, POPDC3, RPAIN, UBE2QL1, LAMB3, EIF4A1P6, LINC01116, LOC644189, KLK5, PTK2, COG8, ZC3H15, UBE2D4, GALNT11, FAM25A, ARHGEF7, CDC42SE2, DDX42,
TEX29, ARHGAP1, WDR46, LOC283788, NUDT4, PSMA5, ARPC1A, SELENOT, MTX2, UQCC1, XPNPEP1, GAA, EFNA3, PTPN1, AHSA1, DNM1L, TCF20, LOC344382, DCAF6, MRPS23, COA3, MTCH1, JADE2, PPP1R14C, MRFAP1,
BCAS3, LOC100126784, HSPA8, TMEM185A, TAGLN3, ATG10, PRB2, PIP4P1, MARCHF1, HERC1, TANC2, ACOT4, KEAP1, ARMC10P1, SNRPGP15, EIPR1, C17orf67, GALNT2, GBP7, LINC01140, PRMT5, USP32, TRUB2, FUT8-AS1, ELFN2,
RB1CC1, ARL14EP, MPRIP, CNTNAP2, PCDHB8, GPI, CYTH2, XIST, PITRM1, NMNAT2, KCNMB3, WNT2B, XPO6, DCSTAMP, ADORA1, INTS7, PRDM15, ELP3, MAP2K1, LINC00342, STMN4, ASMT, TBC1D5, PPA2, BTBD10,
EPS15, KANSL3, BABAM1, CKS1B, PSMB7, DNAJA2, SPCS3, SLC71A2, MLF2, CDC123, CASQ1, ZNF826P, MPI, IGSF8, ATP6V1B1, KAT14, ACTR1B, DHRS4L2, AZIN2, OTUD5, LYSMD2, CKAP5, EIF4A1P4, POC1A, SURF6,
SEC24D, ATP6AP1, TAF1D, TRIM48, ATG13, PAAF1, YPEL2, ARPC4, VKORC1L1, PSMG3-AS1, KRT5, DHRS11, NMNAT3, MYLIP, UROD, C2orf69, MED10, DOCK3, ZNF365, PRNP, AQP4-AS1, RNF32, ATP6V1F, CFAP410, SNAPC5,
TRPM2, FGF22, GOLGA1, BNIP3L, TSR2, F8A1, UTP25, EIF4H, SNCA, KHDRBS3, RNF167, LOC100128108, MARS1, CHCHD4, EID1, SLBP, TLE3, BRMS1L, C19orf47, RABL2A, EDEM1, ETV5, IGFBP2, ANKRD10, NCBP2AS2,
DAGLB, LOC145783, FAM120A2P, SURF1, PAFAH1B1, UBE2M, SERP2, DCK, NDUFB2, NEURL4, REPS2, CNOT8, FYRD1, IQCE, AP5Z1, LOC90784, NPHP4, LYRM4, EAF1, LINC00937, INTS3, PIN4, PPM1A, GEMIN8P4, COPS8,
PIN4P1, RBM45, PPIH, OAZ1, C9orf40, FBXL17, FEM1B, KLHDC1, RBM26, NOL9, RAD18, CARS1, FBXW2, DPM1, LOC100128775, RABEPK, ANKRD16, CAMK1G, CTSL3P

Low expression (1150):
CACNG5, LINC00957, LHX9, LINC01144, PLA2G2D, KRT17P5, ITGAD, MIR646HG, C19orf44, TZMP1, MAGEB16, GLIS2, SIX5, VESTAR, WAS, H2AB2, ADIG, GZMB, CXCL8, PLCD1, RFX2, FGFR4, CELA1, LRRC8E, GUCA2A,
ZDHHC1, OBP2B, S100A2, NR0B2, CRB3, SCT, MOGAT3, PYGM, NEBL, MC3R, SLC22A20P, RPS4Y2, S1PR1, ZNF16, CIRBP-AS1, GKN1, LOC440570, OR4P4, GDF6, PCNX3, H1-2, PRDM13, TCF23, NATD1, RHPN2P1,
DCD, GH1, FUT7, MCHR2-AS1, DEFB130A, PRR23A, KRT6C, RAX, ZNF491, PHOSPHO1, TBX5, FOXL1, PRRG4, SLC18B1, OR6C74, DAND5, MROH6, LOC284072, SLC17A3, KRTAP20-2, HAND1, ZNF843, KRT39, CXCR1, RBMY1A3P,
KLHDC7A, KPLCE, PI3, FBXL8, CLDN19, FGF6, RPS26P11, CBARP, IKZF4, CDR1, COL6A6, DCXR, OR5H1, TNP2, OR4X2, DUXA, SLURP1, SPI1, ANTXR1, ROPN1, ADAM29, LHB, EIF3B, FOXC2, OR52W1,
POU4F1, FXYD1, FLT3LG, NFATC1, GPR37L1, C1orf210, TMPRSS15, SYCE3, HSPB9, CDK3, ICAM3, EPHX3, LFNG, FZD9, TXLNGY, ASMTL-AS1, APOE, DNAAF8, XKRX, DNAAF3, LRP1, MCM3, FAM167A-AS1, MMP25, AQP10,
LRIT1, AHCYL1, DEFB128, TSGA13, NR5A2, KRTAP12-4, RNASE4, ATP1B2, MMEL1, ZNF324B, OR1E2, LILRA6, LGR6, NLRC3, SDC2, LOC388849, OR3A3, TTLL8, ITGB4, TCF7, ACSM2B, KCNE5, PIPOX, GPR146, TLCD1,
CCNB2, CCDC69, GAB4, ACOT11, ASIC3, TMPRSS2, KLF1, CDH16, ZNF296, ARHGEF26, LINC02076, ACOX2, CD99, S100A16, TMEM174, LMCD1, HDGF, LIM2, SMO, KLK2, NOTCH2NLA, KLHL29, OR6N2, AGT, EPHX2,
NLRP11, KIFC1, PPP1R1C, LOC729458, SCGB1C1, F9, TRIM40, LMNTD2, DKKL1, PRLH, AXL, ALKAL1, RAPSN, POLR2J, GLI3, TTTY15, DDX3Y, ATG4A, CYP4F11, C1QTNF1, PNPLA1, LGALS4, CHDH, DBI, RAMP1,
IVL, SDR39U1, BTBD17, PPP1R3D, IGFBPL1, PHF12, INS, POM121L12, INHBE, LOC79999, TENT5B, MIR99AHG, TNFSF13, WDTC1, MAPKAPK3, GABRR1, FOXE3, SEC14L4, C10orf53, SLC16A9, PLEKHF2, TYSND1, RAB13, C16orf90, EHMT1,
SLC67A2, GJB2, CAGE1, PRSS53, RXFP3, OR10G8, C1orf54, UTY, FSCB, MAGEA5P, MUC5AC, LINC00205, LOC401480, PREX2, CASKIN2, PTGES2-DT, TMT1A, TTTY14, SMPDL3B, SEMG2, XYLT2, GGT1, B4GALNT2, ZNF570, ATP1A1-AS1,
GAL3ST2, LINC02694, SPATA25, CSF2RB, HVCN1, CTRC, CA12, DEFB132, MMP11, LMX1A, OLFML1, CFAP97D1, PRSS45P, ZNF718, UTF1, CKM, NGF, LMOD2, VIL1, TRIL, AKR1B10, ZCCHC10, FPGT, HPDL, CELA2A,
GPR137B, BMPR1B, IGFLR1, KRTAP4-5, UGT2B15, TMEM201, PIK3C2A, MCCD1, CALML5, CIBAR2, SMCO3, OR51A7, BHLHA15, SERPINF2, TSPAN10, SOS1, ADAM15, MUC6, HOXA11, NTN3, SNAI3, RNF187, SDC1, ANKLE1, CYP4F8,
MASP1, CBLN3, OR13C8, NPVF, SH3TC1, ZFP36L1, LTB4R2, SP6, C5orf46, ARID3A, ACSF2, LAMB2, CXCR3, FAM174C, PAXIP1-AS2, WNK4, SLC6A4, AHNAK, FER1L5, KRTAP19-4, OR7A10, CLCN1, IL38, TACSTD2, MRGPRE,
LOC644762, INHBC, SEMG1, CRLF2, C9orf50, POM121L4P, PCDHGC3, TBXT, OR10Q1, FKBP10, SLC2A10, AMH, LINC01548, CCDC185, RIPK1, TRABD, KCNG4, LOC440292, FCER2, TBX21, EPHX1, SCNN1B, IGFN1, KCNJ16, BARX1,
FXYD3, LRRC8A, QRFP, APOBEC3F, CD70, CYP2F1, LGALS13, NOTCH2, DCHS1, ACSM2A, ABLIM1, CARD11, SLC1A5, KIR3DL1, USP9Y, NPC1L1, SLC6A18, PARD6G-AS1, LOC100129831, IL17RB, LGALS7, ISM2, RDH16, PNP, DTNA,
TAS1R1, EIF1AY, KRTAP3-2, PRSS57, TMEM51, CGAS, GHSR, PLIN5, LINC02913, SOD3, SCIMP, MLC1, LOC441228, OSGIN1, TMEM207, SLC12A1, PROSER2, PON3, KIRREL3-AS3, CDK15, CLDN7, NHLH2, SLC67A1-AS, PLSCR4, ATF5,
GPRC5C, SSPN, FCRL2, HNF1B, SPOUT1, ELOB, LPAR4, FBXL21P, IGF2-AS, ZNHIT2, SPRR1A, SLC36A3, DEFB135, KLHL30, LOC401176, CIMAP1B, AMN, MYOM1, FCRL6, ARMS2, SLC17A9, NECTIN2, PLA2G5, TRIP6, TUT1,
HSD17B14, GJA5, LINC00310, SLC46A1, IRX5, LOC284600, SACK1E, ANKRD65, DHTKD1, GRTP1, PRR21, MXD3, GZMM, BIN3-IT1, INSL4, TCF7L1, SMCP, ACP6, PRM3, MT1X, IGF2, ADRA2B, OR1K1, ZNF93, MAS1L,
CCL21, SECTM1, ENO4, GLB1L2, ORMDL3, PYGO1, ANKRD33, ELOVL2, MIR205HG, EXOC3L1, SYCE1L, POR, PABPC4L, KRTAP6-1, CSH1, RUNX3, CISH, TRIM74, FGFR3, CASP12, LDLRAD2, F11, LRRC45, SLCO6A1, G0S2,
CEL, KAT2B, MFSD2B, COLEC11, NXT2, PTPRCAP, HSPB2, IL17C, GRIN2C, TM6SF2, ALAS2, DLX4, NLGN4Y, TAT, CPN1, ZNF677, MGC34800, ZNF157, GIP, RNF151, NRG2, FEV, PITX3, OXER1, ACER1,
TRAF3IP2, OR3A1, C9orf152, ARSB, ELP2, HMHB1, UCN3, ADA2, LTA, ENHO, DARS1, KCNK15, CATIP, PTPN23, PLTP, TLX3, SEC62, ADAMTSL4, LONRF3, C19orf25, HSBP1L1, UPK2, HBD, HBB, FGF8,
NHERF1, SYPL2, LINC02875, PRSS21, CACTIN, DLL4, ZNF808, SERINC4, USH1G, SERF2, VCF1, HBA2, CCT8L2, MAFA, UNC93B5, GUCY2GP, KRTAP19-8, GDF7, METRN, RXFP4, GPT, PRSS22, ST14, PLEKHG7, ABHD4,
CHAT, FBXO24, SOCS1, KIAA1549, PRKACG, CAMP, PIAS3, TRIOBP, C5orf58, AOC1, SLC23A3, C20orf141, KBTBD13, CCL15, MUC3A, ABCC6, CXCR4, IRX1, OR13C4, ELN, ZNF252P-AS1, DGKQ, GBP3, GJA10, MUC1,
TRIM21, WDR38, ENPP7, NACC2, IL17RE, H1-7, SIGMAR1, LOC100294391, SHOX2, GGACT, PPP2R3B, HAPLN3, MYEOV, ESF1, PRSS8, ANKRD53, COMP, PLAC4, BBOX1, DHX34, SCARF1, SOX30, OR11H12, TRPC2, H1-9P,
COL3A1, SDC4, CIMIP2C, BARX2, LCE3A, ETV3, TONSL, ZC3H3, TIMP1, LCE1F, CNN3, PPY, ALDH9A1, CEP83-DT, PTH2, PLA2G4F, CHST12, ALDH3B2, CCDC120, OPLAH, KRT38, FREY1, NCCRP1, AQP5, SFRP5,
LOC100129434, FAM120C, FBXO30, VPREB3, NPY6RP, FAM181A, NDRG2, UGGT1, P2RY4, MIOX, IPMK, FMO1, GPR32, GGTLC2, KRTAP10-10, NUTM2F, ZNF252P, MTSS2, PRSS42P, MNX1, NSUN7, ADGRG2, SLFNL1, ARHGEF35, FMO5,
PLA2G12A, GALP, LOC390760, LINC02870, GLI1, DNAH3, KLK15, FAM138F, LOC646719, F5, PLPP3, REEP4, LOC729173, CASTOR1, PCDHGA7, SORBS3, FBLN1, DEFB1, FGF3, ITGA7, CD3D, RAB29, HHLA2, SP3, TUBB2B,
TST, KRTAP12-3, PPY2P, HOXA7, GDPD3, CYP11A1, TMCO2, RUNX1-IT1, CHRNA4, SPHK1, SYNE3, OR10W1, SLC13A5, AJM1, OR4C12, E2F2, SMTNL2, OXT, CCDC163, PMFBP1, EMP3, SH2D4A, RARG, FGD2, IGFL3,
CHST14, IL20RB, IL21R, RPS4Y1, PDE3A, APOM, CBX8, EFEMP1, ALX1, YIF1B, PRODH, CCR9, LY6G5C, PTGER2, SEBOX, YAP1, PPP4C, OCLM, FIBIN, ERAS, ACY1, UGT2B10, TMEM238, CHAD, PINLYP,
PAX1, APOA4, WT1-AS, TSEN54, GNRH2, PLSCR5, ESR1, H1-0, PMEL, ADRA1A, OR2H2, RPL34-DT, PLCD3, ALDH16A1, LIN9, SLC4A4, LINC00442, TAS2R50, FAM74A1, FBN3, AZU1, ZBTB20, FGF23, APLN, PYY2,
KDM5D, CDSN, ARHGAP5-AS1, NFKBIZ, OS9, ZNF668, MAMSTR, DNAJB13, RPRD2, MOCOS, OR8G2P, LHX1, GSTM2P1, CYP17A1, HCAR3, AXDND1, TBATA, GPHA2, ZNF264, SVIL, MAP2K7, GPAM, BAG3, DDX11L2, NTN1,
ZFAND6, OR4F21, GPBAR1, CHST4, LOC100129478, MXRA8, UMOD, APOL5, PYY, ZNF805, ZNF624, IRX6, NBR2, CDC50B, FOXF1, IGFALS, DDR2, RBMS2, NCKAP5L, LOC284912, MIR9-1HG, COL27A1, TMEM185B, PLD4, SRPX,
IZUMO1R, MYD88, PRY2, GGT6, PRND, ERLIN2, DBX1, SLC52A3, TMEM72, USHBP1, UCN2, LRRC10, TMED6, SMOX, ZNF610, PGBDF, NFE2, ADAM6, OR2A12, GPR25, SPATA31E1, WDR75, CD7, POLR2J2, GDF11,
SLC37A2, RGR, TTLL2, GOLGA8EP, ACTRT1, MIB2, KLRB1, GPR35, PLA2G4D, OR4X1, PRODH2, NRTN, S100A13, KRTAP20-1, KLK12, DEFA5, CHST7, SCN4A, DKFZP434F142, PDE9A, CYP27C1, RIPPLY1, TMEM176A, PRSS47P, OASL,
TEDAR, TRDN, NPY4R, BARHL2, RAMP2, S100A14, CD40, SSTR4, ADAT3, PSG7, CST3, UHRF1, C16orf89, PLAUR, SCGB3A2, KCNK17, PFN1P2, PCK2, SLC27A1, OAS3, FGF21, COL4A3, ACCSL, PPARA, SLC30A2,
TGM7, AGBL2, FAM131C, GSX1, NPRL3, SERPINH1, RPN2, LINC00304, MATN1, LRP10, FMC1, KRTAP6-3, PADI4, GYPC, ZNF788P, SLC18A2, FLJ13224, RASSF8, TGFBR3, VWA7, SUSD2, LINC01120, PRR35, OR5M9, MNX1-AS1,
SERPINB9P1, HCAR2, SYNGR4, PIMREG, CDC45, VMAC, LEPROT, TAS2R60, BGN, GFRA3, GRIN2D, TGIF2LY, SLC44A3, ODAD1, LYPD2, GSTM1, HOXC11, CD302, VSX1, TOB2P1, ZMIZ1, SAMD9L, ZNF138, RAB18, PAX4,
ENTREP1, TLX1, WDR43, SHPK, PSME1, LMX1B, GPR75, IFNL3, KCND1, CLDN23, SLC8B1, FKBP6, GPR39, SUMF2, LRP5, TNFRSF18, FPR1, ANO8, LARP1BP1, ZP2, PANX3, BIRC6, IGHG2, KRT4, SLC4A1,
TAF11, KRTAP21-2, OR1E1, MYL2, TEX44, GLIS3-AS1, OR8B3, FAM222B, ROPN1B, TMPRSS11E, NOS3, GFI1B, SLC6A3, LOC646513, CREB3L2, ACSM5, HLA-F-AS1, PLXNA3, RECK, LINC01278, NPFFR1, AK1, LINC01191, WDR93, LOC100131294,
LOC284412, LGALS9B, FLT4, ZNF558, ZBED1, EMILIN3, RCCD1, SLC6A5, LCN12, LRRC30, OR10C1, BIRC7, FSCN2, WFS1, TCN1, VAMP8, VN1R2, GALR2, CCDC125, DCST2, GLRA1, CT45A6, LOC400553, IL18BP, KISS1,
AMHR2, OTC, ACE2, TROAP, TRHR, PEX6, MAGEA6, CYP4B1, CUTALP, LOC100132062, PRR15L, TSPAN32, HOGA1, PCP2, ZNF687, ZNF385A, FAM90A27P, NKX2-6, FKBP4, BCDIN3D, ORAI3, TPSG1, EPB42, WFDC5, CD3E,
MIER3, MRGPRX4, CILP, MTG1, TTC24, PCK1, TYMP, TSLIG2, TMPRSS12, TRAF4, CGB2, EIF4EBP2, LY6G6C, ST8SIA2, IGSF9, TDRG1, OR5A2, OR2W3, ZNF423, NBPF22P, NKD1, POU2F3, GPHB5, LOC113230, TCEA1,
PSD2, ZC3H8, DGKK, FAM222A-AS1, ELK3, ACKR5, BARHL1, GJA1, SPACA1, SLC1A3, CCL16, TTC38, TSTD3P, POMC, DCAF4L2, IL22RA2, IAPP, ADGRF5P1, SLC7A10, MYBPC3, CPNE3, CST5, CRYBB2, CNR2, CACNG4,
KLHL33, AANAT, SEMA4G, TRIM10, MUC4, SELE, COX6A2, RAB30, CCL25, TRIM29, CBLC, TSPAN11, TFF1, ALG3, LOC100286895, CCDC8, CHRNG, ACRBP, EVA1B, NLRP6, TLX1NB, WDFY3-AS2, RFX4, ZBTB26, TP73,
MIP, MMP15, SLC12A4, TRPV6, MOS, POLM, ESPN, EVPLL, OR5F1, LCE3B, DEFB4A, FOXE1, TTTY13, LINC02901, ISX, UCA1, OR1F2P, WWOX, GADD45G, MUSK, RNF135, HOXA5, FCGRT, TFCP2L1, MSLNL,
LRRC4B, CCR10, CYP4F12, CFAP68, FAM201B, SHH, TRIP13, ZNF763, TERT, SSC5D, IFT52, CNGA1, FGF2, FFAR2, CFAP161, SNX20, IFNL2, NANOGP1, HBA1, GATA3, RERE, GPR143, PAX9, POFUT1, OVOL3
